Organism: Candidozyma auris
Source: Gene Ontology annotations
Aspect: molecular function
Evidence codes: IEA electronic annotation

Genes annotated directly (3):
- B9J08_002143: enables, IEA
- B9J08_003442: enables, IEA
- B9J08_004518: enables, IEA

GO term: thioredoxin peroxidase activity
Catalysis of the reaction: [thioredoxin]-dithiol + H2O2 = [thioredoxin]-disulfide + H2O.
Identifier: GO:0008379
Synonyms: thiol peroxidase activity; TPx activity; TrxPx activity
Parent terms: is a thioredoxin-dependent peroxiredoxin activity
